Mucopolysaccharidosis VII. Sly Syndrome
Homo sapiens, SMPDB, Enrichment Map gene sets

Identifier: SMP0120839

Genes (14):
- AGL (amylo-alpha-1,6-glucosidase and 4-alpha-glucanotransferase)
- Amy2
- GCK (glucokinase)
- GPI (glucose-6-phosphate isomerase)
- GUSB (glucuronidase beta)
- GYS2 (glycogen synthase 2)
- HK2 (hexokinase 2)
- PGM1 (phosphoglucomutase 1)
- PGM2L1 (phosphoglucomutase 2 like 1)
- PYGL (glycogen phosphorylase L)
- SI (sucrase-isomaltase)
- UGDH (UDP-glucose 6-dehydrogenase)
- UGP2 (UDP-glucose pyrophosphorylase 2)
- Ugt2b1
